GO term: DNA double-strand break attachment to nuclear envelope
Species: Schizosaccharomyces pombe
Database: Gene Ontology annotations
Description: A process in which the DNA double-strand breaks are attached to the inner surface of the nuclear envelope proximal to the spindle pole body, or iMTOCs.
Identifier: GO:1990683
Parent terms: is a chromosome attachment to the nuclear envelope
Aspect: biological process
Evidence codes: EXP inferred from experiment; IBA biological aspect of ancestor

Genes annotated directly (2):
- brc1 (BRCT domain protein Brc1): involved in, IBA
- kms1 (protein Kms1): involved in, EXP PMID:24943839
